LEUTX (leucine twenty homeobox)
Homo sapiens, ChEA3 tissue library, skin

Content: genes co-expressed with the factor in samples of this tissue

Co-expressed genes (300):
PRAMEF8, MBD3L2, PRAMEF4, NKX1-1, PRAMEF5, PRAMEF11, RP13-177J6.1, RP13-177J6.2, RP11-432M8.13, PRAMEF33, PRAMEF2, PRAMEF15, MBD3L4, MBD3L3, PRAMEF9, PRAMEF7, H3P16, PRAMEF27, PTP4A1P4, TRIM43B, RP11-432M8.12, PRAMEF36P, PRAMEF20, MBD3L5, RP11-432M8.9,
PRAMEF26, HLA-W, PRAMEF28P, RP11-321E2.10, PRAMEF34P, FAM90A27P, FAM90A28P, RP11-432M8.2, RP6-166C19.22, SSU72L1, TRGV11, OR8U8, DEFB123, CTD-2194M22.1, CH17-223I5.1, CTD-2054H24.1, PRYP6, OR4N4, MAFA, KRTAP27-1, RP11-275N1.3, KRTAP19-9P, RP11-408E5.8, SNRPCP18, TRIM49D2,
RP11-82O2.2, RP11-524L6.3, RP11-529A4.9, OR13D2P, RP11-630H24.3, LSM1P2, RP13-577H12.3, NEK4P3, OR4A45P, PRAMEF12, DEFA11P, RP11-432M8.15, UBE2V1P10, RP1-276J11.3, RNF138P2, H2ACP1, TRAV9-1, MRM3P2, RP11-863N1.4, RP11-790I12.4, SIGLEC27P, AC012075.1, RP11-432M8.14, CHEK2P4, OR7A11P,
RPL37P21, B3GNTL1P2, RP11-265D19.8, AARS1P1, RP11-72I18.1, RP11-21I4.4, RP11-213L8.1, ROBO2P1, RP11-317P15.6, OR5BM1P, IGLVV-66, RP11-341A22.1, FUNDC2P3, MTND4LP18, RP1-269O5.3, BTG4P1, CTD-2062O1.1, RP11-134N8.2, MOB1AP2, RP11-157B13.13, RP11-157B13.3, MARK2P5, IGLJ6, ARAFP3, RPL31P54,
COX6CP4, RP11-378N18.1, RP11-550A9.1, RP11-167H9.1, PRAMEF22, RP11-56O18.1, RP11-756D7.1, ELOCP35, IGKV1-22, PLCE1P1, OR6C64P, MTHFD2P2, IGKV3-31, PNPLA4P1, IGHVIII-25-1, AC005176.3, POLR3KP1, IGKV3-25, AC010154.2, RP11-468N14.10, NEU1, RP11-23B5.2, IGHVIII-67-2, IGHVII-65-1, AC006160.8,
RP11-586K12.7, RP11-373F14.1, RBMY1KP, IGHVII-53-1, AC009892.2, RAB9AP5, NDUFS5P4, TRAPPC2P8, GU182338.2, LL22NC03-102D1.16, ELOCP12, ELOCP6, NUP210P2, IGHVIII-67-3, RP1-81D8.6, RP4-655C5.7, UBDP1, RP11-413N13.1, ELOCP10, ELOCP34, IGLVVII-41-1, RP11-5K16.3, RP11-363E6.1, RP11-76H14.5, IGHVIII-26-1,
RP11-598G2.1, AC010518.3, RP11-468N14.8, RP11-395E19.5, RP11-586K12.5, AC005042.1, AC006499.9, AC008622.1, AC009121.1, AC011380.1, AC012363.1, AC016734.1, AC018902.1, AC022210.1, AC026449.1, AC055866.1, AC063956.1, AC063956.2, AC069499.1, AC073130.2, AC104581.1, AC105009.1, AL138751.1, AL158839.1, AL162426.1,
AL356135.1, AP001888.1, CH17-184J24.2, CH17-184J24.3, CH17-184J24.4, CH17-220P3.1, CH17-220P3.2, CH17-220P3.3, CR759815.1, CR847794.1, CT476828.15, CT476828.7, CT476828.8, GU182339.6, GU182343.5, GU182351.11, GU182354.3, GU182354.5, GU182358.3, IGHD1-1, IGHD1-14, IGHD1-20, IGHD1-26, IGHD1-7, IGHD1OR15-1A,
IGHD1OR15-1B, IGHD2-21, IGHD4-11, IGHD4-17, IGHD4-23, IGHD4-4, IGHD4OR15-4A, IGHD4OR15-4B, IGHD5-12, IGHD5-18, IGHD5-24, IGHD5-5, IGHD5OR15-5A, IGHD5OR15-5B, IGHD6-13, IGHD6-19, IGHD6-25, IGHD6-6, IGHD7-27, IGHV1OR16-2, IGHVIII-22-2, REXO1L10P, RP1-66C13.2, RP11-145M9.2, RP11-147B8.3,
RP11-157B13.10, RP11-23E10.5, RP11-324E6.8, RP11-32B5.4, RP11-483E23.12, RP11-536P16.11, RP6-166C19.17, RP6-166C19.18, RP6-166C19.20, RP6-166C19.23, SPDYE13, TRBD1, TRDD1, TRDD2, TRDD3, USP9YP24, VN1R105P, WI2-1043J20.1, XXBAC-BCX105G6.11, RP11-1437A8.2, IGLVI-42, NMTRS-TGA3-1, CTD-2057D4.2, DNAJC19P2, GNG5P1,
USP9YP33, TSPY23P, IGHVII-67-1, REXO1L9P, RP11-529J17.5, TRIM60P10Y, IGHD3OR15-3A, IGHD3OR15-3B, CTD-3216D2.4, USP9YP16, IGHVIII-5-1, RP11-726G23.8, WI2-2221J1.1, RP11-507A3.1, RP11-712C7.2, AL049872.1, RP11-5C23.4, AC137675.1, AC008641.1, GU182352.6, AC006445.1, RP11-475F14.1, SLC25A1P2, AC007967.2, AC010518.2,
NDUFB4P7, RP11-139F9.1, IGLV3-31, TSPY16P, IGHVII-62-1, IGLV10-67, GU182353.5, KRT18P53, RP11-536C10.22, IGHVII-22-1, USP9YP35, IGHV8-51-1, RP11-27G13.5, CH17-223I5.10, RP11-147B8.2, RP11-144A16.5, RP4-608O15.4, XXBAC-B33L19.10, RP11-111A24.1, RP1-37N7.7, GU182343.7, RP11-529A4.5, RP1-207H1.2, RP11-284H12.1, RP11-856M7.7
